# PITX3 (paired like homeodomain 3)

Organism: Homo sapiens
Source: RegNetwork

Targets (2):
- MIP (major intrinsic protein of lens fiber)
- TH (tyrosine hydroxylase)
